KIF1A
Homo sapiens, miEAA, miRTarBase mature

microRNAs (9):
- hsa-miR-149-5p
- hsa-miR-15a-5p
- hsa-miR-17-5p
- hsa-miR-423-3p
- hsa-miR-423-5p
- hsa-miR-493-3p
- hsa-miR-652-3p
- hsa-miR-9-5p
- hsa-miR-92a-3p
